Organism: Homo sapiens
Source: Enrichr library TargetScan microRNA 2017
Set type: predicted targets of a microRNA
Resource: http://www.targetscan.org/

Genes (853):
ABCB8, ABCC5, ABCD1, ABHD15, ABHD17A, ABHD2, ACACB, ACAD10, ACADS, ACADSB, ACOT11, ACTA1, ACVRL1, ADAMTS8, ADAMTSL2, ADARB1, ADCY1, ADCYAP1, ADGRA1, ADGRB1, ADGRG5, ADGRL1, ADM2, ADRA2C, AFAP1,
AGRN, AK1, AKAP13, AKT2, ALDH1L2, ALPP, ALS2CL, ALX4, AMMECR1L, AMPD2, AMZ1, ANAPC2, ANAPC7, ANK1, ANKS4B, ANKS6, ANO8, AOC2, AP1S3, APLN, APOBEC3F, APOL1, AQP10, ARFGAP1, ARFGAP3,
ARFRP1, ARHGAP27, ARHGAP31, ARHGAP39, ARHGEF16, ARHGEF18, ARK2C, ARPC4, ARVCF, ASIP, ASPNAT, ATAD3B, ATG13, ATG4B, ATP1B2, ATP2A2, ATP2A3, B3GNT3, B3GNT6, B3GNT7, BACE1, BARX2, BBS1, BCAS1, BCAT2,
BCKDHA, BCKDK, BCL11B, BCL7A, BCL9L, BORCS8-MEF2B, BRINP2, BRSK1, BRSK2, BSG, BSN, C14orf180, C15orf62, C16orf82, C19orf12, C19orf25, C1orf159, C1orf226, C1QL2, C1QTNF1, C1QTNF7, C1QTNF8, C21orf58, C6orf89, CABIN1,
CABLES1, CACNA1H, CAMK2N2, CAMKV, CARD10, CARHSP1, CARM1, CASKIN1, CASZ1, CBFA2T2, CCDC124, CCDC170, CCDC92, CCM2, CCM2L, CCND1, CCNT2, CCPG1, CD209, CD72, CD99L2, CDC25A, CDC42BPB, CDH15, CDH24,
CDK18, CDPF1, CDR2L, CELF1, CELF4, CENPN, CFLAR, CHD8, CHMP1A, CIB1, CISD3, CITED4, CLCN7, CLEC4F, CLIC6, CLN8, CLYBL, CMTM4, CNTN2, COL9A2, COLQ, COXFA4L2, CPA4, CPD, CPLX1,
CRB2, CREBBP, CRKL, CRTC1, CRTC3, CRYL1, CSNK1G2, CSNK2A2, CTC1, CTDP1, CTNS, CTRC, CTSD, CYB5B, CYBC1, CYCS, CYGB, CYS1, CYTH2, CYTH3, D2HGDH, DAG1, DAP, DAZAP1, DBF4,
DBH, DCLK2, DDN, DEF8, DEGS1, DENND1B, DENND6B, DERL1, DGKD, DGKE, DHDDS, DIABLO, DIS3, DLGAP4, DLX2, DNAJB12, DNAJC21, DNAJC5, DNM2, DNMT3A, DOK2, DOT1L, DPP7, DRC4, DTNA,
DYNLL2, E2F4, EDC3, EDEM1, EEPD1, EFNA3, EFR3B, EHBP1L1, EIF3B, EIF4G1, EIF4H, ELAC2, ELFN2, ELN, EMILIN1, EMX2, ENTPD6, EPG5, EPHA8, EPM2AIP1, ERN1, ESYT2, ETHE1, ETV7, EXTL1,
F2RL3, FADS2, FAF2, FAHD1, FAM110C, FAM222A, FAM78A, FAN1, FASTKD4, FATE1, FBLIM1, FBRSL1, FBXL16, FBXL18, FBXL19, FBXO31, FBXO41, FCRLB, FGF17, FHIP2B, FIBCD1, FKBP14, FOXI2, FOXK1, FRAT1,
FURIN, FZD10, G6PC3, GABRA4, GABRD, GADD45G, GALNT10, GALNT2, GALNT6, GAS2L1, GATA3, GATAD2A, GCLC, GID4, GIPC1, GIT1, GJA3, GJD3, GLRX5, GNA15, GNAI3, GNG2, GNG7, GNL1, GOLGA3,
GOSR1, GPA33, GPAT4, GPR146, GPR68, GPRC5A, GRAMD4, GRB10, GRB2, GRHL3, GRIK5, GRIN3B, GSG1L, H2AJ, H6PD, HAND1, HBA1, HCN2, HDAC7, HDGF, HEATR6, HEMK1, HEPACAM, HIC1, HIPK2,
HNF1A, HNMT, HNRNPAB, HOMER3, HOXD9, HRAS, HS6ST1, HSD17B1, HTRA3, HTT, ICA1L, ID3, IFITM10, IFNLR1, IGF1R, IGF2, IGF2R, IL10RA, IL17RA, IL17RE, IL21R, IL33R, IL4R, ING5, INPP5A,
INPPL1, INTS7, IP6K1, IQGAP3, IRAK4, IRF4, IRF6, IRF8, IRX2-DT, IST1, ITM2C, JAG2, JAKMIP3, JCAD, JDP2, JMJD8, JUN, KCNC1, KCNH1, KCNJ12, KCNJ2, KCNK15, KCNK7, KCNT1, KCTD2,
KDELR1, KDM2A, KDM4B, KIF1A, KIF21B, KLC1, KLC2, KLHL31, KMT2C, KSR2, LAIR1, LAMP1, LCP1, LHFPL3, LHX1, LHX3, LINC02902, LINC02908, LINGO1, LIPH, LITAF, LMNB2, LMOD1, LPCAT1, LPIN2,
LRRC14, LRRC27, LRRC55, LRRC56, LRRFIP1, LSMEM1, LTBP2, LYNX1, MAD1L1, MAFB, MAFK, MAGI2, MAML3, MAN1A2, MAP1LC3A, MAP2K7, MAPK13, MAPK4, MAPK8IP3, MAPRE3, MARK2, MATK, MATN1, MBP, MCF2L,
MCF2L2, MCM4, MCRIP1, MED22, MEF2A, MEF2B, MEF2D, MELTF, METTL21A, MEX3D, MICAL3, MIDN, MIER2, MLC1, MLLT1, MMP14, MMP25, MOB1B, MPPED1, MPPED2, MRGBP, MROH6, MRPL12, MRPL23, MRPL41,
MSANTD1, MSC, MTHFSD, MTNAP1, MTSS2, MTUS2, MVB12B, MX2, MYADML2, MYBL2, MYO7B, N4BP1, NAA40, NACC1, NACC2, NAIP, NANOS1, NATD1, NCALD, NCLN, NCOR2, NCR1, NDE1, NDOR1, NDRG1,
NDST1, NDUFA11, NECAB2, NEK6, NETO1, NEUROG3, NFIX, NFYA, NGB, NHERF2, NHLRC4, NIPAL3, NKAIN4, NKX2-8, NKX6-2, NLRX1, NNAT, NPL, NR5A2, NRARP, NRBP1, NRG1, NSD2, NSDHL, NSFL1C,
NT5C, NT5DC3, NTN3, NTN5, NTNG2, NTSR1, NUBP2, NUDT18, NUP188, NUP210, NUTM2G, NXPH3, OGDHL, OGFR, ONECUT1, OPCML, OTP, OTUD5, OTUD7A, OXER1, P2RX6, PADI4, PAG1, PARP12, PARVB,
PAX2, PBRM1, PCDHGA1, PCDHGA10, PCDHGA11, PCDHGA12, PCDHGA2, PCDHGA3, PCDHGA4, PCDHGA5, PCDHGA6, PCDHGA7, PCDHGA8, PCDHGA9, PCDHGB1, PCDHGB2, PCDHGB3, PCDHGB4, PCDHGB5, PCDHGB6, PCDHGB7, PCDHGC3, PCDHGC4, PCDHGC5, PCGF3,
PCYT1B, PCYT2, PDX1, PDXK, PELI2, PEX10, PGPEP1, PHC1, PHF21A, PHKA2, PIEZO1, PIN1, PIP5K1C, PITPNM3, PLCH2, PLEKHG5, PLEKHM2, PLEKHO2, PLK3, PLXNA1, PLXND1, PMAIP1, PODXL2, POFUT2, POLR2H,
POLR3H, POM121, POM121C, POU2F2, PPARD, PPIE, PPP1R27, PPP2R2C, PPP5C, PRDM12, PRDM2, PRH2, PRKCG, PRKCSH, PRKCZ, PRKN, PRRG1, PRXL2B, PSAP, PSORS1C2, PTBP1, PTGDR2, PTK7, PTPN1, PTPN14,
PTPN21, PTPRN2, PWWP2B, PXDN, PYCR3, RAB11B, RAB35, RAB36, RAB8A, RABL6, RAI1, RALBP1, RASGEF1C, RASGRF1, RASL10A, RASL12, RAX2, RBBP8NL, RBM33, RBM38, RBPMS2, RCC1L, RCOR1, REM2, RER1,
REXO1L1P, RFLNB, RFX1, RFX5, RGMB, RGS11, RHOBTB2, RHPN1, RIC3, RNF216, RNF224, RNF44, RNGTT, RPL27A, RPRD1B, RPTOR, RRP1, RSL1D1, RSPO2, RTN4R, RTN4RL1, SAMD10, SAMD4A, SAMD4B, SAP30BP,
SAP30L, SAPCD2, SCAND1, SCARF2, SCN1B, SCNN1B, SCRN1, SCRT1, SDC1, SDF4, SDHAF1, SEC14L2, SEMA3B, SEMA4A, SEMA4D, SEMA6B, SEMA6C, SERTAD4, SF3B3, SH3BP4, SHANK2, SHANK3, SHB, SHISA7, SIK1,
SIN3B, SIPA1L3, SIRT5, SLC11A1, SLC12A3, SLC12A5, SLC1A7, SLC24A4, SLC25A39, SLC25A4, SLC26A1, SLC30A9, SLC35B4, SLC35E2A, SLC35E2B, SLC37A2, SLC38A1, SLC38A7, SLC39A13, SLC66A2, SLC6A1, SLC7A6, SLC7A6OS, SLURP1, SMCR8,
SNAP47, SNPH, SNX18, SNX8, SORBS1, SOX4, SOX8, SPECC1L, SPEG, SPG21, SPNS2, SPOCK2, SPPL2B, SPRN, SPRY4, SPSB4, SRCIN1, SS18L1, SSBP4, SSH1, SSPN, SSR4, SSTR5, ST7L, ST8SIA2,
STARD10, STARD3, STARD5, STC2, STEEP1, STK24, STMN3, STUM, SUB1, SULT4A1, SURF6, SUSD6, SYNGAP1, SYNPO2, SYT12, SYT6, SYT7, SYVN1, SZT2, TADA2B, TADA3, TAF5L, TAFA5, TAGLN, TAL1,
TBC1D13, TBC1D20, TBC1D2B, TCEA2, TCERG1L, TCF3, TERT, TESMIN, TET3, TFAP2B, TFCP2L1, THAP3, TLCD3A, TLL2, TLR6, TMEM127, TMEM132E, TMEM144, TMEM151B, TMEM184A, TMEM200B, TMEM213, TMEM217, TMEM240, TMEM248,
TMEM250, TMEM43, TMEM91, TMPRSS3, TNFRSF25, TNFSF12, TNKS, TNR, TNRC18, TNRC6C, TOM1L2, TOR4A, TP53I13, TP53RK, TPCN1, TPCN2, TPPP, TRABD, TRAPPC3L, TRIB2, TRIM15, TRMT10B, TRMT61A, TRMU, TRPM2,
TSGA13, TSPAN11, TSPAN15, TSPAN17, TSPAN9, TSSK1B, TSSK6, TTC28, TTLL10, TYSND1, UBAP2, UBE2G2, UBE2L3, UBE2M, UBE3C, UBIAD1, UNC119B, UNC13D, USP22, USP7, VAPB, VAX1, VEGFA, VHL, VIPR2,
VOPP1, VPS26B, VPS53, VTCN1, WDFY1, WDR20, WDR24, WDR4, WDR82, WFIKKN2, WFS1, WNT1, WNT2, WNT7B, WWP2, XKR4, XPNPEP3, XYLT2, YIPF2, YPEL2, ZBED3, ZBTB42, ZBTB47, ZBTB7B, ZCCHC14,
ZCCHC24, ZDHHC1, ZDHHC14, ZDHHC23, ZDHHC8, ZFP14, ZFTA, ZFTRAF1, ZFYVE1, ZHX3, ZIC1, ZIC4, ZMIZ1, ZNF213, ZNF282, ZNF319, ZNF346, ZNF362, ZNF471, ZNF496, ZNF497, ZNF503, ZNF618, ZNF704, ZNF708,
ZNF74, ZNF746, ZNF747

Set: hsa-miR-4632
